Organism: Homo sapiens
Source: Harmonizome dataset HPO Gene-Disease Associations
Set type: phenotype
Association: gene-phenotype associations by mapping disease genes to disease phenotypes
Measurement: association by data aggregation

Genes (101):
ABCA1 ACP5 ADA AICDA APOA1 APOE ATM BCL2 BCL6 BIRC3 BRAF C4A CASP10 CASP8 CCBE1 CCND1 CD19 CD27 CD81 CHD7 CLCN7 CR2 CYBA CYBB DCLRE1C
DIS3L2 DNASE1L3 ELANE EWSR1 FAS FASLG FAT4 FOXP1 FOXP3 GATA2 H19 HLA-B HLA-DRB1 ICOS IGHV4-34 IL10 IL12RB2 IL23R IL2RA IL2RG IL6 IL7R IRF8 ITK LCAT
LEMD3 LIG4 LRBA LYST MALT1 MCM4 MEFV MIF MS4A1 MVK MYD88 NCF1 NCF2 NCF4 NFKB2 NOD2 NRAS PIK3CD PORCN POU6F2 PRF1 PRKCD PSMB8 PSTPIP1 PTPN22
PTPRC RAB27A RAG1 RAG2 RBCK1 RHBDF2 RMRP SH2D1A SLC29A3 SMPD1 SNX10 STAT4 STIM1 TCIRG1 TLR4 TNFRSF13B TNFRSF13C TNFSF11 TNFSF12 TRAC TSC1 TSC2 UNG VPS13A WT1
XIAP

Gene list: lymphadenopathy
Enlargment (swelling) of a lymph node. (Human Phenotype Ontology, HP_0002716)
Link: http://compbio.charite.de/hpoweb/showterm?id=HP:0002716
